Organism: Homo sapiens
Source: miEAA, NPInter mature

microRNAs (31):
hsa-miR-29a-3p, hsa-miR-329-3p, hsa-miR-424-3p, hsa-miR-3074-3p, hsa-miR-26a-2-3p, hsa-miR-144-3p, hsa-miR-466, hsa-miR-4465, hsa-miR-1260b, hsa-miR-590-3p, hsa-miR-1297, hsa-miR-138-2-3p, hsa-miR-155-3p, hsa-miR-16-1-3p, hsa-miR-15b-3p, hsa-miR-497-3p, hsa-miR-26b-3p, hsa-miR-330-3p, hsa-miR-767-3p, hsa-miR-3065-3p, hsa-miR-15a-3p, hsa-miR-1224-3p, hsa-miR-6835-3p, hsa-miR-1278, hsa-miR-195-3p,
hsa-miR-6838-5p, hsa-miR-29c-3p, hsa-miR-219a-2-3p, hsa-miR-3123, hsa-miR-1260a, hsa-miR-29b-2-5p

microRNA set: UBTD2
